Organism: Homo sapiens
Source: ChEA3 tissue library, innate immunity
Content: genes co-expressed with the factor in samples of this tissue

Co-expressed genes (300):
DUS1L, ZNF865, TMEM259, ARHGDIA, KLF16, INO80E, SLC25A10, NME4, HDAC10, SF3A2, PABPN1, IRF2BP1, MAPK12, GLI4, PPP1R35, ANAPC2, ZNF598, ZNF787, SH3GLB2, VEGFB, PRR22, RFNG, LRP3, SCAMP4, LMF2,
RNF167, D2HGDH, ZNF580, FBRSL1, MXD4, H2AX, DPP7, CAPN15, JMJD8, ZNF703, GHDC, ARHGAP4, MMP24OS, NCF4, ABHD17A, RAB11B, WASH7P, LYL1, DGAT1, RPS2, PRCC, C11orf68, RALY, PPP6R1, URM1,
RING1, SCAF1, SH2B1, AMDHD2, LRCH4, ADAT3, CLASRP, TP53I13, HOMER3, SLC2A8, MAZ, SLC66A2, MROH6, CFAP410, RENBP, FIZ1, RNF126, CLN6, KAT2A, SSBP4, IDUA, EVA1B, NPRL3, SAP25, ARMC5,
XRCC3, MLLT1, TSPAN4, PHF19, CDK9, BTBD6, TNK2, PRR14, FOXP4, REXO1, TNFSF12-TNFSF13, TRIP6, PGAP3, RABL6, ARSA, SMG9, FO538757.1, GRK2, TESK1, EXD3, GYPC, COL23A1, WASH6P, LZTS2, TPT1,
TMUB1, FCGRT, SART1, DCAF15, STAC3, MAPKAPK2, RNASET2, UNC93B1, WAS, CAPNS1, TEPSIN, TRIR, NOP53, RAB1B, PWWP2B, ZNF579, METTL26, HSF1, ZNF668, ENTR1, KIAA2013, USF2, SH3GL1, WBP1, PPDPF,
CTDP1, ARAF, SORBS3, CCDC78, MAP2K2, DDX11, IRAK1, SEMA6B, EML3, TMEM51, BCL7B, SETD6, TPRA1, EPN1, PPP1R12C, RANBP3, CLEC11A, BTBD2, PUS1, C8orf82, WASH2P, CFAP119, MOGS, ASPSCR1, RBM42,
TMEM37, PPP4C, AP000347.4, TAF6L, PRKCSH, MAPK3, WASHC1, NFKBIL1, SNRPA, RPS10, NADSYN1, P4HB, ABTB1, MBD3, SNRNP70, TAF10, PTDSS2, SNAPC4, STK11IP, MACROD1, ABCA7, SHARPIN, FKBP8, CTD-2369P2.12, CPSF1,
MRPS2, ZNF428, ENSA, ASIP, GAS6, HCFC1R1, WASH3P, CTDNEP1, ABHD12, C8orf58, BAX, LRP5, XAB2, E2F4, GPSM3, RNPEPL1, MYBL2, RP11-81A22.5, TMEM86B, SEPTIN9, NELFB, ATF5, MAP2K7, PCNX3, RPL27,
BBLN, GNB2, CORO7, UBA52, SLC10A3, CTSF, TPBGL, KREMEN2, EIF4EBP3, METRNL, NOXA1, MEGF6, ARL8A, MZT2B, NACC1, IMPA2, INTS1, GPX1, SYMPK, INF2, RPS11, TNFSF12, CTU1, PPAN, RHBDD3,
LTC4S, AZU1, MYPOP, TPRG1L, E4F1, EXOC3, ZFPM1, ABHD16B, MYO15B, GTPBP6, EMD, TRAPPC1, ABCD1, CALML6, BRI3, UBE2S, LRFN4, CHKB, QPCTL, VKORC1, BCL2L12, MOSPD3, CPTP, CRTC1, EMC10,
EPHX1, YIPF2, E2F1, ERP29, ELANE, GPAA1, NPEPL1, TJAP1, KRT36, ALYREF, RPL12, PIGQ, RP11-298I3.5, RP1-228P16.1, KLHL17, BAHCC1, KMT5C, BAG6, ADRM1, AVPR2, SNTA1, DNAJC4, BIN1, MVB12A, RECQL4,
NAGLU, RRP36, RILP, ZNF784, PNPLA2, CTD-2192J16.22, CACTIN, EME2, TAF1C, MPND, GLMP, TBC1D20, SMG5, MEPCE, H1-10, ZBTB45, PLCB3, IER5L, FAAP20, CEBPZOS, CLK2, NUDT1, UBE2M, ZNF768, SIRT6

Transcription factor: SLC2A4RG (SLC2A4 regulator)
